Relations of Homo sapiens FOXRED1 in MSigDB transcription factor motif sets, through Pathway Commons

FOXRED1 has its expression controlled by ATF3; E4F1; ELF2; ELK1; ETS1; ETS2; XBP1.